Transcription factor: ZBTB17 (zinc finger and BTB domain containing 17)
Species: Homo sapiens
Database: ChEA3 tissue library, osteoblast
Content: genes co-expressed with the factor in samples of this tissue

Co-expressed genes (300):
PHRF1, KIAA2013, UPF1, RCE1, CSNK1E, ZNF710, PPP6R1, CACTIN, AMPD2, BRPF1, BRD2, HGS, BRF1, PIAS4, FURIN, DHX38, ZNF282, TRIM11, GAK, ZNF646, CAPN15, SLC66A2, HDHD5, UBE2O, WDR24,
UBXN6, MGAT1, INTS1, SLC16A3, NR1H2, PCNX3, TPBG, NELFA, LMF2, PFKL, CTDP1, CSNK1G2, IRS1, SCAF1, RBM10, MEPCE, OGFOD3, MED15, RNF31, NAGS, NCLN, SYMPK, DVL1, REXO1, RAB40C,
ELL, UNKL, SIRT6, HPS6, BCAR1, LLGL1, STRN4, OSBPL5, HS3ST3A1, BRD1, TBC1D10B, SRC, KDM2B, PPAN, MAU2, DHX16, MARK2, P2RY11, LMAN2, RCC2, SEMA4C, PHC2, MFSD12, ARHGEF1, GRK2,
LRRC14, FKRP, PIM3, ZNF598, RPTOR, POLRMT, ZC3H4, JUN, GMEB2, LIMK1, CLK3, PLIN2, MED26, NELFB, DNAAF5, AKT1, SACK1G, DHX34, RFX1, PNPLA6, SEMA4B, AXIN1, SMG6, ATP13A1, ASB6,
CAPN10, CANT1, FBXL19, E2F4, BRD9, ALKBH4, OGFR, FLII, TUT1, PPM1F, STX1A, PPP1R15A, SIPA1L3, RHOT2, ZNF672, CTBP1, FBXL12, SBF1, SAFB, CABIN1, AP2A1, TIGD5, KLHL26, ZBTB7B, FBRS,
FZR1, ZNF746, RANBP3, DPP9, SMOX, TNIP2, RASD2, EPOR, FAAP100, AARS2, RNF40, HCFC1, SBNO2, KEAP1, IRF2BPL, RIC8A, FRS3, XYLT2, ABHD16B, MT1G, MT2A, ZNF212, FGFR1, POLG, ZNF653,
SH2B3, BANP, DNAJB2, GRAP, MT1X, SCRIB, DGCR2, UNK, EIF4H, EFS, SLC4A2, TSC22D4, PAOX, TBX2, PPP1R37, NAIF1, LZTS2, TMEM39B, VASN, ZNF777, CXXC1, SLC35B2, URGCP, MYC, TRIB1,
SCAP, OTUD5, PANK4, ZC3H3, DOT1L, AP2A2, ABL1, PLAUR, DEDD2, SLC10A3, MAP3K10, FKBP8, SLC75A1, HLA-DPB1, SART3, FBXW5, ZNF574, ABCF3, SCYL1, CNNM4, USF2, SLC66A1, WDR55, CPSF1, GPSM1,
HOXC11, RASD1, STK25, ZC3H18, PTCD1, SLC39A1, C11orf68, SLC17A9, COL7A1, CDK9, MFSD2A, CCDC61, MMP3, CLIP2, HOMER3, DNAJC5, FOXO3B, COLGALT1, KLHL21, CUL7, SLC7A6OS, ID1, ZNF513, SH2B2, INTS11,
DGAT1, TRAF7, KLC2, UCN2, RBM14, GPAT3, LYPLA2, CACNA1G, SOCS3, TGIF1, DGKZ, ZBTB7A, PRKCSH, ZDHHC18, TMEM250, ZNF526, FBXO31, POLM, DHX37, TMEM115, SH3GL1, CYBC1, KDM6B, TMUB1, RUSF1,
ARID3A, GNA11, KDM2A, PPP1R16A, DENND4B, BRAT1, SLC25A22, ASL, PXN, PPP1R12C, EPN1, ALKBH5, ZBTB45, NYAP1, KLHL17, RABEP2, NIBAN2, MAP7D1, AL513523.1, AL513523.2, KIFC3, TBX3, HSPA1B, DDX54, ALG3,
CIDEB, GDNF, YJU2B, CD68, ESRRA, RPSAP52, CCAR2, NACC1, STARD3, BTBD2, PPP1R9B, TMEM161A, SPRY2, RASSF1, IL17RC, VWA1, SLC52A2, NOC2L, PTGS2, AP5B1, CLUH, TMEM132A, POR, TLNRD1, NUP62
